retinitis pigmentosa
Drosophila melanogaster, Alliance of Genome Resources disease annotations

A retinal degeneration characterized by the gradual deterioration of the photoreceptors or the retinal pigment epithelium of the retina leading to progressive sight loss.

Identifier: DOID:10584
Synonyms: pericentral pigmentary retinopathy; pigmentary retinopathies; pigmentary retinopathy; RP; tapetoretinal degeneration; tapetoretinal degenerations
Parent terms: is a retinal degeneration; is a fundus dystrophy; is a Hereditary Eye Diseases
Child terms with annotated genes: Usher syndrome (11); retinitis pigmentosa 107 (1); retinitis pigmentosa 96 (1); retinitis pigmentosa 93 (1); retinitis pigmentosa 91 (1); retinitis pigmentosa 92 (4); retinitis pigmentosa 79 (3); retinitis pigmentosa 98 (2); retinitis pigmentosa 97 (1); retinitis pigmentosa 80 (1); retinitis pigmentosa 95 (1); retinitis pigmentosa 78 (1); retinitis pigmentosa 99 (2); retinopathy-sensory neuropathy syndrome (1); retinitis pigmentosa 101 (1); early-childhood-onset neurodegeneration with retinitis pigmentosa, sensorineural hearing loss, and demyelinating peripheral neuropathy (1); multiple congenital anomalies-hypotonia-seizures syndrome 3 (1); PHARC syndrome (1); retinitis pigmentosa 81 (1); retinitis pigmentosa 77 (2); retinal cone dystrophy 4 (1); short stature, hearing loss, retinitis pigmentosa, and distinctive facies (1); short-rib thoracic dysplasia 9 with or without polydactyly (1); retinitis pigmentosa 59 (1); retinitis pigmentosa 20 (1); retinitis pigmentosa 19 (1); retinitis pigmentosa 18 (1); retinitis pigmentosa 35 (1); retinitis pigmentosa 12 (1); retinitis pigmentosa 67 (1); retinitis pigmentosa 71 (1); retinitis pigmentosa 28 (1); retinitis pigmentosa 33 (1); retinitis pigmentosa 47 (1); retinitis pigmentosa 55 (1); retinitis pigmentosa 4 (1); retinitis pigmentosa 61 (1); retinitis pigmentosa 68 (1); retinitis pigmentosa 40 (1); retinitis pigmentosa 41 (3); retinitis pigmentosa 49 (1); retinitis pigmentosa 43 (1); retinitis pigmentosa 62 (1); retinitis pigmentosa 14 (1); retinitis pigmentosa 7 (1); retinitis pigmentosa 25 (1); retinitis pigmentosa 10 (1); retinitis pigmentosa 73 (1); retinitis pigmentosa 31 (2); retinitis pigmentosa 70 (1); retinitis pigmentosa 50 (3); retinitis pigmentosa 27 (1); retinitis pigmentosa 51 (1); retinitis pigmentosa 37 (1); retinitis pigmentosa 45 (1); retinitis pigmentosa 13 (1); retinitis pigmentosa 30 (1); retinitis pigmentosa 11 (1); retinitis pigmentosa 46 (1); retinitis pigmentosa 60 (1)
Evidence codes: IEA electronic annotation

Associated genes (54):
- htl (heartless): implicated via orthology, IEA based on Fgfr2 (Rno)
- Oseg6 (Outer segment 6): implicated via orthology, IEA based on WDR19 (Hsa)
- CG10657 (uncharacterized protein): implicated via orthology, IEA based on rlbp1a (Dre)
- List (Lithium-inducible SLC6 transporter): implicated via orthology, IEA based on Slc6a6 (Mmu)
- CG34357 (uncharacterized protein): implicated via orthology, IEA based on GUCY2D (Hsa)
- Sod3 (Superoxide dismutase 3): implicated via orthology, IEA based on SOD1 (Hsa)
- Hex-t2 (Hexokinase testis 2): implicated via orthology, IEA based on HK1 (Hsa)
- CG5958 (uncharacterized protein): implicated via orthology, IEA based on RLBP1 (Hsa)
- Brr2 (Brr2 U5 snRNP complex subunit): implicated via orthology, IEA based on BRR2 (Sce), SNRNP200 (Hsa)
- Hex-A (Hexokinase A): implicated via orthology, IEA based on HK1 (Hsa)
- Cerk (Ceramide kinase): implicated via orthology, IEA based on cerkl (Dre)
- Hex-C (Hexokinase C): implicated via orthology, IEA based on HK1 (Hsa)
- Spn85F (Serpin 85F): implicated via orthology, IEA based on SERPINF1 (Hsa)
- CG15923 (uncharacterized protein): implicated via orthology, IEA based on TMEM67 (Hsa)
- ninaB (neither inactivation nor afterpotential B): implicated via orthology, IEA based on RPE65 (Hsa)
- Epg5 (ectopic P-granules autophagy protein 5): implicated via orthology, IEA based on Epg5 (Mmu)
- CAH7 (Carbonic anhydrase 7): implicated via orthology, IEA based on CA4 (Hsa)
- Pten (Phosphatase and tensin homolog): marker via orthology, IEA based on Pten (Rno)
- CG10907 (uncharacterized protein): implicated via orthology, IEA based on CWC27 (Hsa), Cwc27 (Mmu)
- Prps (Phosphoribosyl pyrophosphate synthetase): implicated via orthology, IEA based on PRPS1 (Hsa)
- tj (traffic jam): implicated via orthology, IEA based on NRL (Hsa)
- CG9701 (uncharacterized protein): marker via orthology, IEA based on Kl (Rno)
- CG43366 (uncharacterized protein): implicated via orthology, IEA based on SERPINF1 (Hsa)
- ras (raspberry): implicated via orthology, IEA based on IMPDH1 (Hsa)
- U4-U6-60K (U4-U6 small nuclear riboprotein factor 60K): implicated via orthology, IEA based on prpf4 (Dre)
- CngB (Cyclic nucleotide-gated ion channel subunit B): implicated via orthology, IEA based on CNGB1 (Hsa), Cngb1 (Mmu)
- crb (crumbs): implicated, CEA (crb<11A22>) PMID:11850624; CEA (crb<11A22>|P{UAS-crb.C749W}unspecified) PMID:28515229; CEA (crb<11A22>|P{UAS-crb.T1283M}unspecified) PMID:28515229; 3 more | implicated via orthology, IEA based on CRB1 (Hsa); IEA based on CRB1 (Hsa), Crb2 (Mmu)
- CG1847 (uncharacterized protein): implicated via orthology, IEA based on AIPL1 (Hsa)
- Cat (Catalase): implicated via orthology, IEA based on CAT (Hsa)
- btl (breathless): implicated via orthology, IEA based on Fgfr2 (Rno)
- Cralbp (Cellular retinaldehyde binding protein): implicated via orthology, IEA based on RLBP1 (Hsa), rlbp1a (Dre)
- CG13251 (uncharacterized protein): implicated via orthology, IEA based on Ccdc66 (Mmu)
- sn (singed): implicated via orthology, IEA based on FSCN2 (Hsa)
- Prp16 (pre-mRNA processing factor 16): implicated via orthology, IEA based on PRP16 (Sce)
- Prp3 (Precursor RNA processing 3): implicated via orthology, IEA based on PRPF3 (Hsa)
- Root (Rootletin): implicated via orthology, IEA based on Cep250 (Mmu)
- eys (eyes shut): implicated via orthology, IEA based on eys (Dre)
- Sod1 (Superoxide dismutase 1): implicated via orthology, IEA based on SOD1 (Hsa)
- CG2100 (uncharacterized protein): implicated via orthology, IEA based on TRNT1 (Hsa)
- CngA (Cyclic nucleotide-gated ion channel subunit A): implicated via orthology, IEA based on CNGA1 (Hsa)
- Cln7 (Cln7): implicated via orthology, IEA based on MFSD8 (Hsa)
- kto (kohtalo): implicated via orthology, IEA based on MED12 (Hsa)
- CAH9 (Carbonic anhydrase 9): implicated via orthology, IEA based on CA4 (Hsa)
- dare (defective in the avoidance of repellents): implicated via orthology, IEA based on ARH1 (Sce)
- CatB (Catalase B): implicated via orthology, IEA based on CAT (Hsa)
- ldd (lipid droplet defective): implicated via orthology, IEA based on ABCA4 (Hsa)
- Prp31 (Pre-mRNA processing factor 31): implicated, CEA (P{NIG.6876R}unspecified) PMID:21203973 | implicated via orthology, IEA based on PRP31 (Sce), prpf31 (Dre)
- ninaE (neither inactivation nor afterpotential E): implicated, CEA (P{UAS-ninaE.G69D}unspecified) PMID:26662796; CEA (ninaE<17>|P{ninaE.2747.P37H}unspecified) PMID:24553922; CEA (P{UAS-ninaE.G69D}unspecified) PMID:27979906; 21 more
- Nmdar2 (NMDA receptor 2): marker via orthology, IEA based on Grin2b (Rno)
- ktub (king tubby): implicated via orthology, IEA based on TULP1 (Hsa)
- CG1103 (uncharacterized protein): implicated via orthology, IEA based on Clrn1 (Rno)
- Pde6 (Phosphodiesterase 6): implicated via orthology, IEA based on Pde6a (Mmu), Pde6b (Mmu), Pde6b (Rno)
- Prp8 (pre-mRNA processing factor 8): implicated via orthology, IEA based on PRPF8 (Hsa), prp-8 (Cel)
- AIF (Apoptosis inducing factor): marker via orthology, IEA based on Aifm1 (Rno)

Further genes annotated to more specific terms (67):
- Cib2 (Calcium and integrin binding family member 2)
- TMEM216 (Transmembrane protein 216)
- Prp6 (pre-mRNA processing factor 6)
- Arl6 (ADP ribosylation factor-like 6)
- Best3 (Bestrophin 3)
- Pcyt1 (Phosphocholine cytidylyltransferase 1)
- CG18605 (uncharacterized protein)
- Cln3 (Cln3)
- Cad99C (Cadherin 99C)
- CG45067 (uncharacterized protein)
- krz (kurtz)
- sws (swiss cheese)
- TTLL5 (Tubulin tyrosine ligase-like 5)
- CG1113 (uncharacterized protein)
- dysc (dyschronic)
- CG5921 (uncharacterized protein)
- Best2 (Bestrophin 2)
- Rx (Retinal Homeobox)
- CG7755 (uncharacterized protein)
- Cc2d2a (Coiled-coil and C2 domain containing 2A)
- c12.2 (c12.2)
- Klp68D (Kinesin-like protein at 68D)
- ReepB (Receptor expression enhancing protein B)
- ck (crinkled)
- cyst (cysts)
- mt:ATPase6 (mitochondrial ATPase subunit 6)
- Cad88C (Cadherin 88C)
- Hgsnat (Heparan-alpha-glucosaminide N-acetyltransferase)
- TFAM (mitochondrial transcription factor A)
- Sans (Scaffold protein containing ankyrin repeats and SAM domain)
- Tsp33B (Tetraspanin 33B)
- HisRS (Histidyl-tRNA synthetase)
- dnd (dead end)
- CG15111 (uncharacterized protein)
- Best1 (Bestrophin 1)
- CG4960 (uncharacterized protein)
- Pcyt2 (Phosphocholine cytidylyltransferase 2)
- CG12531 (uncharacterized protein)
- Oseg2 (Outer segment 2)
- Idh3b (Isocitrate dehydrogenase 3b)
- Klc (Kinesin light chain)
- Dhdds (Dehydrodolichyl diphosphate synthase subunit)
- rempA (reduced mechanoreceptor potential A)
- Topors (Topoisomerase I-interacting protein)
- oc (ocelliless)
- Ca-Ma2d (Ca[2+] channel Muscle-specific alpha2/delta subunit)
- PIG-T (Phosphatidylinositol glycan anchor biosynthesis class T)
- Ndae1 (Na[+]-driven anion exchanger 1)
- promL (prominin-like)
- prom (prominin)
- Idh3a (Isocitrate dehydrogenase 3a)
- uex (unextended)
- IFT43 (Intraflagellar transport 43)
- Nek2 (Nek2)
- Sema2a (Semaphorin 2a)
- Hr51 (Hormone receptor 51)
- Poc1 (Proteome of centrioles 1)
- Idh3g (Isocitrate dehydrogenase (NAD(+)) 3 non-catalytic subunit gamma)
- HisT (Histamine transporter)
- Hex-t1 (Hexokinase testis 1)
- CG11760 (uncharacterized protein)
- CG42366 (uncharacterized protein)
- Rrp4 (Rrp4)
- ss (spineless)
- Cad87A (Cadherin 87A)
- BBS8 (Bardet-Biedl syndrome 8)
- Bug22 (Basal body up regulated gene 22)
